# GOMF_SHORT_CHAIN_FATTY_ACYL_COA_DEHYDROGENASE_ACTIVITY

Organism: Homo sapiens
Source: MSigDB 2026.2.Hs, GO molecular function

short-chain fatty acyl-CoA dehydrogenase activity

Members (5):
- ACAD8 (acyl-CoA dehydrogenase family member 8)
- ACADM (acyl-CoA dehydrogenase medium chain)
- ACADS (acyl-CoA dehydrogenase short chain)
- ACADSB (acyl-CoA dehydrogenase short/branched chain)
- IVD (isovaleryl-CoA dehydrogenase)

Exact source: GO:0016937
